Ehlers-Danlos syndrome hypermobility type
Xenopus tropicalis, Alliance of Genome Resources disease annotations

An Ehlers-Danlos syndrome that is characterized by joint hyperextensibility without skeletal deformity.

Identifier: DOID:14757
Synonyms: Benign hypermobility syndrome; EDS3; EDS III; Ehlers-Danlos syndrome type 3; Ehlers-Danlos syndrome type III
Parent terms: is a Ehlers-Danlos syndrome
Evidence codes: IEA electronic annotation

Associated genes (1):
- col3a1 (collagen, type III, alpha 1 (Ehlers-Danlos syndrome type IV, autosomal dominant)): implicated via orthology, IEA based on COL3A1 (Hsa)
